Organism: Homo sapiens
Source: Enrichr library PFOCR Pathways 2023
Set type: genes read from a pathway figure of a published paper
Resource: https://pfocr.wikipathways.org/

Genes (10):
- CXCL10 (C-X-C motif chemokine ligand 10)
- IFIT1 (interferon induced protein with tetratricopeptide repeats 1)
- IFIT1BL1
- IFIT1BL2
- IRF3 (interferon regulatory factor 3)
- MYD88 (MYD88 innate immune signal transduction adaptor)
- TBK1 (TANK binding kinase 1)
- TIRAP (TIR domain containing adaptor protein)
- TLR4 (toll like receptor 4)
- TRAF3 (TNF receptor associated factor 3)

Gene list: PMC7072285 F6
Study: PMC7072285
